GOBP_NEGATIVE_REGULATION_OF_B_CELL_ACTIVATION
Mus musculus, MSigDB 2026.2.Mm, GO biological process

negative regulation of B cell activation

Exact source: GO:0050869

Members (35):
Inpp5d Laptm5 Fas Parp3 Sfrp1 Tbc1d10c Samsn1 Cd300a Tyrobp Foxj1 Prdm1 Lyn Fcgr2b Btla Rc3h1 Foxp3 Cdkn2a Ctla4 Cd24a Id2 Il10 Atm Tnfrsf13b Tnfaip3 Bank1
Casp3 Ndfip1 Bcl6 Pawr Tnfrsf21 Pkn1 Flt3 Hmgb3 Btk Lilrb4a
